Organism: Xenopus tropicalis
Source: Gene Ontology annotations
Aspect: biological process
Evidence codes: IBA biological aspect of ancestor; IEA electronic annotation; ISS sequence or structural similarity

Genes annotated directly (1):
- ficd (FIC domain containing): acts upstream of or within, ISS; IEA | involved in, IBA

Further genes annotated to more specific terms (1):
paip2b

GO term: regulation of IRE1-mediated unfolded protein response
Any process that modulates the frequency, rate or extent of the IRE1-mediated unfolded protein response.
Identifier: GO:1903894
Synonyms: regulation of endoplasmic reticulum unfolded protein response; IRE1 signaling; regulation of IRE1 branch of UPR; regulation of UPR signaling by IRE1 stress sensor
Parent terms: is a regulation of endoplasmic reticulum unfolded protein response
Regulates: regulates IRE1-mediated unfolded protein response
Child terms with annotated genes: negative regulation of IRE1-mediated unfolded protein response (1)
